Organism: Homo sapiens
Source: Harmonizome dataset ENCODE Transcription Factor Targets (part 1 of 2)
Set type: transcription factor
Association: target gene-transcription factor associations by binding of transcription factor near transcription start site of gene
Measurement: transcription factor DNA-binding by ChIP-seq

Genes (4544):
AAGAB AAK1 AAMDC AAR2 AARS2 AARSD1 AATF ABCA17P ABCA3 ABCA7 ABCB10 ABCB8 ABCC10 ABCC5 ABCD3 ABCE1 ABHD11 ABHD12 ABHD13 ABHD17B ABHD18 ABHD2 ABHD3 ABHD5 ABI1
ABITRAM ABL2 ABRAXAS2 ACADS ACAP2 ACAP3 ACAT2 ACBD3 ACCS ACLY ACO2 ACOT7 ACOX3 ACP1 ACP2 ACSF3 ACTB ACTL10 ACTL6A ACTN1 ACTN4 ACTR2 ACTR3B ACTR3C ACTR5
ACTR8 ACY1 ACYP2 ADAM8 ADAMTS14 ADARB1 ADAT1 ADAT2 ADAT3 ADCK1 ADCK2 ADCK5 ADCY1 ADGB ADGRD2 ADI1 ADK ADNP ADO ADPGK ADPRS ADRA2C ADSS2 AFF4 AFG3L1P
AFG3L2 AFTPH AGAP3 AGBL3 AGBL5 AGFG2 AGK AGO1 AGO3 AGPAT3 AGPS AGRN AGTRAP AHCTF1 AHCY AHCYL1 AHCYL2 AHI1 AHI1-DT AHNAK2 AIDA AIF1L AIFM1 AIFM3 AIMP1
AIP AIRIM AK2 AK3 AK8 AK9 AKAP17A AKAP8 AKAP8L AKAP9 AKIP1 AKIRIN1 AKR7A2 AKT1S1 AKT2 ALAD ALAS1 ALDH16A1 ALDH5A1 ALG1 ALG10 ALG12 ALG13 ALG8 ALG9
ALKBH2 ALKBH3 ALKBH4 ALKBH7 ALOXE3 ALS2CL ALYREF AMACR AMDHD2 AMFR AMHR2 AMZ2P1 ANAPC1 ANAPC10 ANAPC11 ANAPC2 ANAPC5 ANG ANGEL1 ANGEL2 ANKHD1 ANKHD1-EIF4EBP3 ANKRD12 ANKRD13A ANKRD13B
ANKRD13C ANKRD13C-DT ANKRD13D ANKRD16 ANKRD17 ANKRD18DP ANKRD19P ANKRD24 ANKRD27 ANKRD30BL ANKRD37 ANKRD39 ANKRD40 ANKRD46 ANLN ANO8 ANP32A ANTKMT ANXA11 AP1B1 AP1G1 AP1M1 AP1S1 AP2A1 AP2B1
AP2M1 AP3B2 AP3M1 AP3S2 AP4B1 AP4E1 AP4M1 AP5Z1 APBA3 APBB3 APC APC2 APEX1 API5 APMAP APOM ARAF ARF1 ARF3 ARF4 ARF5 ARFGAP1 ARFGAP2 ARFGAP3 ARFGEF2
ARFIP1 ARFIP2 ARFRP1 ARHGAP1 ARHGAP12 ARHGAP22 ARHGAP29 ARHGAP4 ARHGEF12 ARHGEF16 ARID1A ARID3A ARID3B ARK2N ARL15 ARL16 ARL2 ARL2-SNX15 ARL2BP ARL4A ARL6IP1 ARL6IP4 ARL8B ARMC1 ARMC10
ARMC2 ARMC5 ARMC6 ARMH1 ARPC1A ARPC1B ARPC2 ARPC3 ARPC4 ARPC4-TTLL3 ARPC5 ARPC5L ARRDC1 ARRDC1-AS1 ARRDC2 ARRDC4 ARV1 ARVCF ASAH2B ASB16-AS1 ASB6 ASCC3 ASCL2 ASF1B ASH2L
ASL ASNS ASPHD1 ASXL1 ASXL2 ATAD1 ATAD2B ATAD3A ATAD3B ATE1 ATF2 ATF6 ATG16L1 ATG16L2 ATG2B ATG3 ATG4A ATG5 ATG7 ATL3 ATMIN ATOSA ATOSB ATP11A ATP13A2
ATP1A3 ATP2A2 ATP5F1B ATP5F1D ATP5F1E ATP5MF ATP5MF-PTCD1 ATP5MJ ATP5PF ATP5PO ATP6AP1 ATP6V0B ATP6V0C ATP6V0D1 ATP6V0E2 ATP6V1C1 ATP6V1D ATP6V1G1 ATP6V1H ATPSCKMT ATR ATRAID ATXN10 ATXN2L ATXN7
ATXN7L1 ATXN7L2 ATXN7L3B AUP1 AURKA AURKAIP1 AVL9 AXIN1 AZI2 AZIN1 AZU1 B2M B3GALT4 B3GALT6 B3GAT3 B3GNT1 B4GALT3 B4GALT7 BACC1 BAD BAG1 BAG4 BAG5 BAGE BAGE2
BAGE3 BAGE4 BAGE5 BAIAP2L1 BAK1 BANF1 BANP BAP1 BATF2 BAX BAZ1B BBC3 BBIP1 BBLN BBOF1 BBS1 BBS10 BBS12 BBS9 BCAP29 BCAR1 BCAS2 BCAS4 BCDIN3D BCKDHB
BCL10 BCL2L11 BCL2L12 BCL2L2 BCL2L2-PABPN1 BCL7B BCL7C BCR BCRP2 BDNF-AS BDP1 BECN1 BEND3 BEND6 BET1L BEX4 BHLHE40 BICD1 BICD2 BICDL1 BICRA BIRC6 BLM BLOC1S1 BLOC1S1-RDH5
BLOC1S3 BLOC1S4 BLOC1S5 BLOC1S5-TXNDC5 BLOC1S6 BMI1 BMP2K BMP8A BMP8B BMS1 BMS1P4 BNIP1 BNIP3 BOD1 BOD1L1 BOK BOK-AS1 BOLA1 BOP1 BORCS8 BORCS8-MEF2B BPGM BPTF BRAT1 BRD3OS
BRD8 BRD9 BRF2 BRIX1 BRMS1 BROX BRPF1 BRPF3 BRWD1 BRWD1-AS1 BSDC1 BTBD1 BTBD10 BTBD19 BTBD9 BTF3 BUD23 BUD31 BYSL C10orf95 C11ORF48 C11orf71 C12orf57 C15orf40 C15orf61
C16orf46 C16orf95 C17orf75 C18ORF21 C19orf25 C19orf47 C19orf48P C1GALT1C1 C1orf122 C1orf159 C1orf174 C1orf198 C1orf220 C1orf35 C1orf50 C1orf52 C1orf53 C1orf74 C1QL1 C1RL C1RL-AS1 C20orf144 C20orf96 C21orf58 C22orf39
C2CD2L C2CD3 C2CD5 C2orf42 C3orf18 C3orf38 C4orf46 C5orf22 C5orf34 C5orf63 C6orf120 C6orf52 C6orf89 C7orf25 C8G C8orf33 C8orf44 C8orf44-SGK3 C8orf82 C9orf163 C9orf43 C9orf72 C9orf78 C9orf85 CAAP1
CAB39 CACTIN CACUL1 CACYBP CAD CAHM CALM1 CALR CALU CAMK2G CAMKMT CAMKV CAMLG CAMTA1 CAMTA2 CAND2 CANT1 CANX CAP1 CAPN10 CAPN7 CAPRIN1 CAPZA1 CAPZB CARD19
CARD8 CARD8-AS1 CARS1 CASC2 CASD1 CASKIN1 CASKIN2 CASP2 CASP6 CASP9 CATSPERD CATSPERG CAV1 CBFB CBL CBLL1 CBS CBX1 CBX3 CBX3P2 CBX4 CBX6 CC2D1B CCAR2 CCDC102B
CCDC107 CCDC116 CCDC12 CCDC124 CCDC136 CCDC137 CCDC142 CCDC148 CCDC157 CCDC174 CCDC18 CCDC180 CCDC186 CCDC191 CCDC25 CCDC28B CCDC51 CCDC57 CCDC59 CCDC7 CCDC71L CCDC78 CCDC85B CCDC86 CCDC87
CCDC88A CCDC9 CCDC90B CCDC92 CCL15 CCNB1 CCND3 CCNE2 CCNH CCNI CCNK CCNL1 CCNL2 CCNQ CCNT1 CCNT2 CCNYL1 CCS CCSAP CCT2 CCT4 CCT5 CCT6A2P CCT7 CCT8
CD164 CD2AP CD2BP2 CD46 CD58 CD59 CDC123 CDC14A CDC27 CDC34 CDC42 CDC42BPG CDC42EP2 CDC42EP4 CDC42SE1 CDC42SE2 CDC45 CDC50A CDC73 CDCA2 CDCA3 CDCA4 CDCA5 CDCA8 CDIN1
CDK10 CDK11A CDK11B CDK2AP2 CDK4 CDK5 CDK5RAP1 CDK5RAP2 CDK9 CDKL3 CDKN2AIP CDKN2C CDKN2D CDNF CDPF1 CDT1 CEBPA CELF1 CELF6 CELSR3 CEMP1 CENATAC CENPA CENPBD1P CENPL
CENPN CENPO CENPP CENPQ CENPS CENPS-CORT CENPT CENPU CENPW CEP104 CEP152 CEP162 CEP170 CEP19 CEP250 CEP41 CEP43 CEP44 CEP57 CEP76 CEP83 CEP95 CERCAM CETN1 CETN3
CETN4P CFAP20 CFAP20DC CFAP210 CFAP221 CFAP263 CFAP298 CFAP410 CFAP418 CFDP1 CFL1 CFL1P1 CGGBP1 CHAF1A CHAMP1 CHCHD1 CHCHD2 CHCHD3 CHCHD5 CHCHD6 CHD1L CHD9 CHERP CHFR CHLSN
CHMP1A CHMP2A CHMP2B CHMP3 CHMP4A CHMP4B CHMP5 CHPF CHRD CHST14 CHTF18 CHTF8 CHTOP CHUK CHURC1 CHURC1-FNTB CIAO1 CIAO3 CIAPIN1 CIB1 CIDECP1 CIRBP CIRBP-AS1 CISD1 CISD2
CITED2 CITED4 CIZ1 CKAP2L CKAP5 CKLF CKLF-CMTM1 CKS1B CLASP2 CLCN6 CLCN7 CLDND2 CLIP1 CLN3 CLN5 CLN8 CLPB CLPTM1L CLSPN CLSTN1 CLTB CLTC CLTCL1 CMC1 CMC2
CMPK1 CMPK2 CMTR1 CNBP CNIH1 CNKSR3 CNNM2 CNOT1 CNOT2 CNOT3 CNOT4 CNOT6 CNOT7 CNPPD1 CNPY3 COA5 COA7 COA8 COASY COCH COG1 COG2 COG5 COG7 COG8
COIL COL26A1 COL27A1 COL6A4P1 COL9A2 COLEC11 COLGALT1 COMMD2 COMMD7 COMT COMTD1 COP1 COPS2 COPS3 COPS4 COPS5 COPS6 COPS7A COPS7B COPS8 COPS9 COQ2 COQ4 COQ7 COQ8A
COQ8B COQ9 CORO1C COTL1 COX14 COX16 COX19 COX4I1 COX5B COX6A1 COX6B1 CPD CPEB1 CPEB4 CPLANE2 CPLX2 CPNE1 CPNE9 CPPED1 CPSF1 CPSF2 CPSF4 CPT1A CRADD CRBN
CRCP CREB3L4 CREBBP CREBL2 CREBRF CRELD1 CRELD2 CRIPT CRK CRKL CRLF3 CRNDE CROCCP2 CRTAP CRYZL1 CS CSAD CSDE1 CSE1L CSF1 CSGALNACT2 CSK CSNK1A1 CSNK1G1 CSNK1G2
CSPP1 CSRNP1 CSRNP2 CSTB CSTF1 CSTF2 CSTF2T CSTPP1 CT55 CTBS CTCF CTDP1 CTNNAL1 CTNNB1 CTNS CTPS1 CTSA CTSB CTSF CTTN CTU1 CTU2 CUEDC2 CUL4A CUL5
CUL7 CUL9 CUTA CUX1 CWC25 CWC27 CXXC1 CYB561 CYB561D1 CYB5D2 CYB5R4 CYB5R5 CYBA CYBRD1 CYC1 CYCS CYP20A1 CYP51A1 CYREN CYTH1 CZIB DAD1 DAGLB DALRD3 DAPK2
DARS2 DAZAP2 DBF4 DBF4B DBIL5P DBP DCAF1 DCAF10 DCAF12 DCAF13 DCAF15 DCAF17 DCAF5 DCAF6 DCAKD DCBLD1 DCDC1 DCK DCLRE1B DCLRE1C DCP1A DCPH1 DCPS DCTD DCTN1
DCTN4 DCTN5 DCTN6 DCUN1D3 DCUN1D4 DCUN1D5 DDA1 DDAH2 DDX1 DDX11L2 DDX19A DDX19B DDX20 DDX21 DDX23 DDX27 DDX28 DDX31 DDX39A DDX39B DDX41 DDX46 DDX5 DDX50 DDX51
DDX54 DDX55 DDX56 DDX59 DECR1 DECR2 DEDD DEDD2 DEF6 DEF8 DEK DENND1B DENND2B DENND6A DENR DEPTOR DERL1 DERL2 DESI1 DESI2 DFFA DFFB DGAT1 DGCR2 DGCR5
DGCR6L DGCR8 DGKE DGUOK DHDDS DHODH DHPS DHRS11 DHRS13 DHTKD1 DHX30 DHX35 DHX38 DIABLO DIAPH1 DIDO1 DIP2A DIP2B DIPK2A DISP2 DLD DLEU2 DLG2 DLG5 DLK2
DLL4 DLX1 DLX2 DLX4 DMAP1 DMTF1 DMWD DMXL1 DNAAF1 DNAAF11 DNAAF19 DNAAF2 DNAAF3 DNAAF5 DNAH14 DNAI4 DNAJA1 DNAJA3 DNAJB1 DNAJB11 DNAJB12 DNAJB14 DNAJB2 DNAJB6 DNAJB9
DNAJC1 DNAJC10 DNAJC11 DNAJC14 DNAJC16 DNAJC24 DNAJC27 DNAJC27-AS1 DNAJC30 DNAJC8 DNAJC9 DNAJC9-AS1 DNAL4 DNASE1L1 DNLZ DNM1 DNM2 DNMT1 DNMT3B DNMT3L DNPEP DNPH1 DNTTIP1 DOHH DOK1
DOLK DOLPP1 DONSON DORIP1 DPAGT1 DPF1 DPF2 DPH1 DPH2 DPH3 DPH6 DPH7 DPM1 DPP3 DPP7 DPP8 DPP9 DPY19L1 DPY19L3 DPY19L4 DR1 DRC8 DRC9 DROSHA DSCC1
DSE DSN1 DSTYK DTD1 DTL DTNBP1 DTX2 DTYMK DUS2 DUS3L DUS4L DUSP1 DUSP12 DUSP14 DUSP22 DUSP28 DUSP8 DVL2 DXO DYNC1I1 DYNC1I2 DYNC2I1 DYNC2I2 DYNC2LI1 DYNLL1
DYNLRB2 DYNLT1 DYNLT2 DYNLT4 DYRK1A DYRK3 E2F3 E2F4 E2F7 E4F1 EAPP EARS2 ECD ECH1 ECI1 ECSIT EDC4 EDEM1 EDEM3 EDF1 EEA1 EEF1A1 EEF1A2 EEF1D EEF1E1
EEF1E1-BLOC1S5 EEF2 EEF2KMT EEFSEC EEIG1 EFCAB11 EFCAB12 EFHC1 EFTUD2 EGR1 EHBP1L1 EHD1 EHD3 EHMT1 EID2B EIF1 EIF1AD EIF1B EIF2A EIF2B1 EIF2B4 EIF2D EIF2S1 EIF3B EIF3D
EIF3F EIF3H EIF3K EIF3M EIF4A2 EIF4B EIF4E EIF4EBP1 EIF4G1 EIF4G2 EIF5A EIF5B EIPR1 ELAC1 ELAC2 ELAVL1 ELAVL3 ELK4 ELL2 ELMO2 ELOA ELOC ELOVL1 ELOVL5 ELP1
ELP2 ELP6 EMC3 EMC7 EMC8 EME2 EMG1 EML3 EML4 ENDOG ENDOV ENO1 ENO1-AS1 ENOPH1 ENSA ENTPD3-AS1 ENTPD5 ENY2 EOLA2 EP400 EP400P1 EPB41L4A-AS1 EPC1 EPC2 EPG5
EPHA10 EPHB4 EPM2AIP1 EPN1 EPOR EPS15L1 ERBIN ERCC4 ERCC5 ERCC6L2 ERCC6L2-AS1 ERF ERGIC2 ERH ERI3 ERLIN2 ERMAP ERMARD ERN1 ERP29 ERP44 ESCO1 ESCO2 ESF1 ESPN
ESR2 ESRRA ESS2 ESYT2 ETF1 ETFB ETFDH ETV3 ETV4 EVA1C EVI5L EXD2 EXD3 EXO1 EXOC1 EXOC2 EXOC3 EXOC3-AS1 EXOC3L1 EXOC4 EXOC6 EXOC7 EXOG EXOSC10 EXOSC2
EXOSC4 EXOSC6 EXOSC7 EXOSC9 EXT2 EZH1 EZH2 FABP5P3 FADD FAF1 FAHD1 FAM114A2 FAM120B FAM13A FAM149B1 FAM161A FAM167B FAM168B FAM174C FAM193B FAM199X FAM216A FAM32A FAM3C FAM50B
FAM76B FAM78A FAM86C1P FAM86C2P FAM86DP FAM86EP FAM86HP FAM8A1 FAN1 FANCC FANCD2 FANCE FANK1 FARS2 FASN FASTK FASTKD3 FASTKD4 FASTKD5 FBF1 FBH1 FBRSL1 FBXL13 FBXL15 FBXL17
FBXL18 FBXL2 FBXL6 FBXL8 FBXO15 FBXO24 FBXO28 FBXO3 FBXO30 FBXO4 FBXO42 FBXO45 FBXO5 FBXO8 FBXW11 FBXW2 FBXW4P1 FBXW5 FBXW7 FBXW9 FCHSD2 FDPS FDX2 FDXR FEM1A
FEM1B FEZ2 FGD6 FGFR1OP2 FGFR3 FH FHIT FHL3 FHOD1 FIBCD1 FIBP FIG4 FIRRM FIS1 FIZ1 FKBP14 FKBP1A FKBP1A-SDCBP2 FKBP7 FLII FLJ30679 FLJ36000 FLNA FLT3LG FLYWCH1
FMC1 FMO4 FMR1 FN3KRP FNDC3A FNIP1 FNTA FNTB FOSL1 FOXD2 FOXH1 FOXJ1 FOXJ3 FOXK2 FOXL2 FOXL2NB FOXM1 FOXN2 FOXRED1 FOXRED2 FRA10AC1 FRG1 FRG1BP FRMD8 FRS2
FSAF1 FTH1 FUBP3 FUS FUT2BP FUZ FXYD5 FXYD7 FZD8 G3BP1 G6PC3 G6PD GAA GAB2 GABARAP GABPA GADD45GIP1 GAK GALC GALE GALK1 GALK2 GALNS GALNT2 GARS1
GATAD2A GATB GATC GATD1 GATD3 GBA1 GBA2 GBF1 GBGT1 GBX1 GCC1 GCFC2 GCLC GDAP2 GDI2 GDPD3 GDPGP1 GEMIN4 GEMIN5 GEMIN7 GEMIN8P4 GET3 GET4 GFER GFM1
GFOD1 GFOD2 GFPT1 GGA1 GGA2 GGA3 GGACT GGCX GGNBP1 GHITM GID8 GINS2 GIPC3 GIT2 GJD3 GLB1 GLE1 GLI4 GLMN GLOD4 GLRX2 GLT8D1 GLTP GLUL GLYCTK
GLYR1 GM2A GMEB1 GMEB2 GMPPB GMPS GNA12 GNA13 GNAI3 GNAZ GNB1L GNB2 GNB4 GNL2 GNL3 GNPAT GNPDA2 GNPTG GNS GOLGA2 GOLGA3 GOLGA4 GOLPH3 GON4L GOPC
GORAB GORASP1 GORASP2 GOSR2 GOT1 GP1BB GPAA1 GPATCH2L GPATCH3 GPBP1 GPBP1L1 GPC1 GPC5 GPC6 GPN2 GPN3 GPR107 GPR137 GPR161 GPR176 GPR3 GPRASP3 GPRC5B GPS2 GPSM2
GPX4 GRHPR GRPEL2 GSC2 GSE1 GSK3A GSK3B GSPT1 GSTCD GSTK1 GSTZ1 GTF2B GTF2E2 GTF2F1 GTF2F2 GTF2H1 GTF2H3 GTF2H5 GTF2I GTF3A GTF3C1 GTF3C2 GTF3C3 GTF3C4 GTF3C5
GTF3C6 GTPBP10 GTPBP3 GTPBP4 GUCD1 GUK1 GUSB GUSBP11 GUSBP2 GYPC GYS1 H1-2 H1-4 H2AC13 H2AC25 H2AC4 H2AX H2BC26 H2BC5 H3-3B H3C10 H3C2 H4C4 HACD2 HADHA
HADHB HAGH HAGHL HAPSTR1 HARS1 HARS2 HASPIN HAUS2 HAUS4 HBP1 HCFC1 HCFC1R1 HCFC2 HCG11 HCG18 HCN3 HCRT HDAC1 HDAC10 HDAC11 HDAC2 HDAC4 HDAC6 HDDC2 HDGF
HDGFL2 HDHD2 HDHD5-AS1 HEATR6 HECTD1 HECTD3 HELQ HEMK1 HEMK2 HERC1 HERPUD1 HERPUD2 HES1 HES3 HES4 HEXA HEXA-AS1 HEXB HEXD HEXIM2 HEYL HGS HIBADH HIBCH HIC2
HIKESHI HILPDA HINFP HINT2 HINT3 HIPK1 HIPK2 HIRA HIRIP3 HLCS HM13 HMGA1 HMGCL HMGCR HMGN2 HMGN3 HMGN4 HMGXB3 HMGXB4 HMOX2 HMX3 HNRNPA0 HNRNPA2B1 HNRNPDL HNRNPF
HNRNPH1 HNRNPL HNRNPR HNRNPUL1 HNRNPUL2 HNRNPUL2-BSCL2 HOOK2 HOOK3 HOXB7 HOXC10 HOXC13 HP1BP3 HPCA HPS1 HPS3 HPS4 HPS5 HRAS HROB HSBP1 HSD11B1L HSDL1 HSF1 HSF2BP HSP90AA1
HSP90AB1 HSPA14 HSPA4 HSPA5 HSPA8 HSPB6 HSPBAP1 HSPBP1 HSPD1 HSPE1 HSPE1-MOB4 HSPH1 HTATSF1 HTR5A HTRA2 HUS1 IBA57 IBTK ICA1 ICMT ID1 ID2 IDH2 IDH3B IDH3G
IDI1 IDUA IER2 IFI30 IFNAR1 IFRD2 IFT140 IFT172 IFT20 IFT46 IFT54 IFT70A IFT70B IFT74 IFT80 IGF2BP1 IGF2R IGFBP4 IGHMBP2 IK IL17D IL6ST ILF2 ILF3 ILK
ILKAP IMMP2L IMMT IMP3 IMP4 IMPA2 IMPDH1 IMPDH2 INAFM1 ING1 ING2 ING3 ING4 INIP INKA2 INO80 INO80E INPP4A INPP5B INSIG1 INSM2 INSR INSRR INTS1 INTS10
INTS12 INTS13 INTS14 INTS15 INTS2 INTS3 INTS5 INTS7 INTS8 INVS IPMK IPO11 IPO13 IPO4 IPPK IQCC IQCH IRAG1-AS1 IRAK4 IREB2 IRF2BP1 IRF2BP2 IRF3 IRGQ IRX5
ISCA1 ISCU ISG15 ISG20 ISG20L2 IST1 ISY1 ISY1-RAB43 ITFG1 ITM2B ITPKC ITSN1 ITSN2 IWS1 JADE2 JAGN1 JAK1 JMJD4 JMJD8 JOSD1 JOSD2 JPT2 JPX JRK JUNB
JUND KAT5 KAT6A KAT6B KAT7 KAT8 KATNA1 KATNB1 KATNIP KBTBD4 KBTBD7 KCNAB2 KCNB1 KCNH6 KCNK1 KCTD20 KCTD5 KCTD6 KCTD7 KCTD9 KDELR1 KDM1A KDM4A KDM4B KDM5B
KDM6A KDM7A KDM8 KDSR KEAP1 KHDC4 KHDRBS1 KHSRP KIAA0232 KIAA0319L KIAA0513 KIAA0586 KIAA0825 KIAA1143 KIAA1191 KIAA1586 KIF13A KIF15 KIF16B KIF20A KIF22 KIF24 KIF27 KIF2C KIF9
KIFAP3 KIFBP KIFC3 KLF1 KLF10 KLF13 KLHDC10 KLHDC3 KLHL11 KLHL12 KLHL15 KLHL17 KLHL18 KLHL21 KLHL22 KLHL24 KLHL27 KLHL36 KLHL42 KLHL8 KLLN KMT2A KMT2C KMT2E KMT5B
KMT5C KNL1 KPNA5 KPNA6 KPNB1 KPTN KRABD3 KRABD4 KRAS KRCC1 KREMEN2 KXD1 KYAT1 KYAT3 L1CAM LACTB LACTB2 LAMA5 LAMC3 LAMP1 LAMTOR1 LAMTOR2 LAMTOR4 LAMTOR5 LANCL2
LAPTM4A LARP7 LARS2 LAS1L LASP1 LATS1 LATS2 LBH LBR LCA5L LCMT1 LCN2 LDAH LDHA LDLRAP1 LEKR1 LEMD2 LENG1 LENG8 LETM1 LGALS8-AS1 LGR4 LHPP LIAT1 LIG1
LIG4 LIMD1 LIN37 LIN54 LIN7C LINC00115 LINC00240 LINC00273 LINC00324 LINC00467 LINC00526 LINC00652 LINC01011 LINC01465 LINC01547 LIPT2 LLPH LMAN1 LMAN2 LMBR1 LMBRD2 LMF2 LMLN LMNB1 LMNB2
LMTK3 LNPEP LNX2 LOC100129138 LOC100129518 LOC100129917 LOC100130417 LOC100130691 LOC100130987 LOC100131564 LOC100131691 LOC100133315 LOC100134368 LOC100268168 LOC100270746 LOC100270804 LOC100272217 LOC100287042 LOC100287944 LOC100288069 LOC100288181 LOC100288842 LOC100288846 LOC100289230 LOC100289361
LOC100289495 LOC100289561 LOC100294362 LOC100499484 LOC100505549 LOC100506023 LOC100506083 LOC100506713 LOC100506804 LOC100506844 LOC100507250 LOC100507373 LOC100507501 LOC100507634 LOC100630923 LOC148413 LOC150776 LOC155060 LOC283922 LOC284837 LOC339874 LOC344967 LOC389247 LOC400548 LOC401052
LOC440600 LOC441242 LOC642846 LOC643770 LOC644656 LOC644961 LOC645513 LOC646626 LOC648691 LOC652276 LOC728613 LOC728739 LOC728743 LOC93622 LONP1 LPCAT2 LPCAT3 LPGAT1 LPIN2 LPXN LRBA LRCH3 LRCH4 LRIF1 LRP10
LRP11 LRP6 LRRC24 LRRC25 LRRC37A3 LRRC40 LRRC41 LRRC46 LRRC47 LRRC56 LRRC57 LRRC61 LRRC73 LRRC8A LRRC8B LRRC8E LRRCC1 LRRFIP2 LRSAM1 LRWD1 LSM1 LSM10 LSM12 LSM14B LSM4
LSM5 LTAP1 LTBP1 LTN1 LUC7L LUC7L2 LUC7L3 LUZP6 LYAR LYL1 LYPLA1 LYPLAL1 LYRM1 LYRM4 LYRM7 LYSMD1 LZIC LZTR1 M6PR MACF1 MACROH2A1 MADD MAEA MAF1 MAFA
MAFG MAFG-AS1 MAGEF1 MAGIX MAIP1 MAK MAK16 MALAT1 MAN1A1 MAN1A2 MAN1B1 MAN2C1 MANBAL MANF MAP1B MAP2K2 MAP2K5 MAP2K7 MAP3K11 MAP3K12 MAP3K3 MAP3K4 MAP3K5 MAP3K6 MAP3K8
MAP4 MAP4K1 MAP7 MAP7D1 MAPK1 MAPK11 MAPK14 MAPK1IP1L MAPK8IP1 MAPK8IP2 MAPK8IP3 MAPK9 MAPKAPK5 MAPKAPK5-AS1 MAPT MARCHF3 MARCHF7 MARCHF8 MARCKSL1 MARS1 MAST2 MASTL MATCAP2 MAU2 MAX
MBD1 MBD3 MBD5 MBLAC2 MBOAT7 MBTPS1 MCAT MCCC2 MCEE MCIDAS MCL1 MCM10 MCM2 MCM7 MCMBP MCOLN1 MCRIP1 MCRIP2 MCUR1 MDH1 MDH2 MDM4 MDN1 ME1 MEA1
MEAK7 MED11 MED13 MED14 MED15 MED16 MED18 MED20 MED23 MED25 MED26 MED27 MED28 MED30 MED4 MEGF8 MEIG1 MEIS2 MEPCE MET METAP1 METAP1D METAP2 METTL13 METTL17
METTL18 METTL25 METTL25B METTL26 METTL2B METTL3 METTL4 METTL5 METTL8 METTL9 MEX3B MFAP1 MFAP3 MFN1 MFN2 MFSD1 MFSD11 MFSD8 MGAT1 MGC72080 MGME1 MGST3 MIA2 MIB2 MICAL1
MICAL2 MICALL1 MICALL2 MICOS10 MICOS10-NBL1 MICOS13 MICU1 MIEF2 MIEN1 MIER1 MIF4GD MIGA1 MIMS1 MINDY2 MINDY4 MIPEP MIR1207 MIR124-3 MIR1253 MIR1282 MIR1306 MIR130B MIR142 MIR17 MIR17HG
MIR18A MIR191 MIR210 MIR210HG MIR2110 MIR22HG MIR2861 MIR301B MIR3178 MIR3188 MIR3189 MIR3190 MIR3191 MIR320A MIR3615 MIR3618 MIR3648-1 MIR3655 MIR3656 MIR3661 MIR3684 MIR3687-1 MIR3913-1 MIR3913-2 MIR3917
MIR3936HG MIR3939 MIR3960 MIR425 MIR4258 MIR4434 MIR4453 MIR4453HG MIR4469 MIR4479 MIR4515 MIR4519 MIR4521 MIR4523 MIR4638 MIR4651 MIR4658 MIR4683 MIR4707 MIR4726 MIR4727 MIR4734 MIR4754 MIR4761 MIR4781
MIR4784 MIR4795 MIR636 MIR638 MIR648 MIR663A MIR663B MIR7-3 MIR7-3HG MIR760 MIR762 MIR92B MIR933 MIRLET7I MIS12 MIS18A MITD1 MKKS MKNK1 MKRN1 MKRN3 MKS1 MLEC MLF2 MLH1

Set: THAP1
THAP domain containing, apoptosis associated protein 1. The protein encoded by this gene contains a THAP domain, a conserved DNA-binding domain. This protein colocalizes with the apoptosis response protein PAWR/PAR-4 in promyelocytic leukemia (PML) nuclear bodies, and functions as a proapoptotic factor that links PAWR to PML nuclear bodies. Alternatively spliced transcript variants encoding distinct isoforms have been observed. [provided by RefSeq, Jul 2008] (NCBI Entrez Gene Database, 55145)
Link: http://www.ncbi.nlm.nih.gov/gene/55145
